Organism: Escherichia coli K-12
Source: Gene Ontology annotations
Aspect: molecular function
Evidence codes: IBA biological aspect of ancestor; IEA electronic annotation; IPI physical interaction; NAS non-traceable author statement

Genes annotated directly (1):
- thiB: enables, IPI with thiamine(1+) PMID:12182833; IEA; IBA

Complexes and other annotated entities (1):
- Thiamine ABC transporter complex: enables, NAS PMID:9535878

GO term: thiamine binding
Binding to thiamine (vitamin B1), a water soluble vitamin present in fresh vegetables and meats, especially liver.
Identifier: GO:0030975
Synonyms: thiamin binding; vitamin B1 binding
Parent terms: is a vitamin binding; is a cation binding; is a alcohol binding; is a heterocyclic compound binding; is a sulfur compound binding
